Organism: Homo sapiens
Source: Harmonizome dataset PID Pathways
Set type: pathway
Association: protein-pathway associations from curated pathways
Measurement: association by literature curation

Genes (23):
- RGS9 (regulator of G protein signaling 9)
- SAG (S-antigen visual arrestin)
- GNB5 (G protein subunit beta 5)
- LRAT (lecithin retinol acyltransferase)
- GNAT1 (G protein subunit alpha transducin 1)
- RPE65 (retinoid isomerohydrolase RPE65)
- GUCA1B (guanylate cyclase activator 1B)
- GRK1 (G protein-coupled receptor kinase 1)
- GUCA1A (guanylate cyclase activator 1A)
- RDH12 (retinol dehydrogenase 12)
- CNGA1 (cyclic nucleotide gated channel subunit alpha 1)
- PDE6A (phosphodiesterase 6A)
- GUCY2F (guanylate cyclase 2F, retinal)
- GNGT1 (G protein subunit gamma transducin 1)
- GUCA1C (guanylate cyclase activator 1C)
- PDE6B (phosphodiesterase 6B)
- GNB1 (G protein subunit beta 1)
- GUCY2D (guanylate cyclase 2D, retinal)
- RHO (rhodopsin)
- RDH5 (retinol dehydrogenase 5)
- SLC24A1 (solute carrier family 24 member 1)
- PDE6G (phosphodiesterase 6G)
- RGS9BP (regulator of G protein signaling 9 binding protein)

Set: Visual signal transduction: Rods
Link: http://public.ndexbio.org/#/network/962c6b0e-6196-11e5-8ac5-06603eb7f303
